Organism: Homo sapiens
Source: Harmonizome dataset Pathway Commons Protein-Protein Interactions
Set type: interacting protein
Association: protein-protein associations from low-throughput or high-throughput protein-protein interaction data
Measurement: association by data aggregation

Genes (6):
APLP1, APP, BAG3, BARD1, BRCA1, COPS5

Gene set: CNTN4
contactin 4. This gene encodes a member of the contactin family of immunoglobulins. Contactins are axon-associated cell adhesion molecules that function in neuronal network formation and plasticity. The encoded protein is a glycosylphosphatidylinositol-anchored neuronal membrane protein that may play a role in the formation of axon connections in the developing nervous system. Deletion or mutation of this gene may play a role in 3p deletion syndrome and autism spectrum disorders. Alternative splicing results in multiple transcript variants. [provided by RefSeq, May 2011] (NCBI Entrez Gene Database, 152330)
Link: http://www.ncbi.nlm.nih.gov/gene/152330
